Organism: Mus musculus
Source: NCI-Nature Pathway Interaction Database, Enrichment Map gene sets
Note: members projected from human orthologs

Genes (73):
- Apaf1 (apoptotic peptidase activating factor 1)
- Atm (ataxia telangiectasia mutated)
- Brca1 (breast cancer 1, early onset)
- Casp7 (caspase 7)
- Cbx5 (chromobox 5)
- Ccna2 (cyclin A2)
- Ccnd3 (cyclin D3)
- Ccne1 (cyclin E1)
- Ccne2 (cyclin E2)
- Cdc25a (cell division cycle 25A)
- Cdc6 (cell division cycle 6)
- Cdk1 (cyclin dependent kinase 1)
- Cdk2 (cyclin dependent kinase 2)
- Cdkn1a (cyclin dependent kinase inhibitor 1A)
- Cdkn1b (cyclin dependent kinase inhibitor 1B)
- Cdkn2a (cyclin dependent kinase inhibitor 2A)
- Cdkn2c (cyclin dependent kinase inhibitor 2C)
- Cebpa (CCAAT/enhancer binding protein alpha)
- Ces1d (carboxylesterase 1D)
- Ces2h (carboxylesterase 2H)
- Ces3b (carboxylesterase 3B)
- Ces4a (carboxylesterase 4A)
- Ces5a (carboxylesterase 5A)
- Crebbp (CREB binding protein)
- Dhfr (dihydrofolate reductase)
- E2f1 (E2F transcription factor 1)
- E2f2 (E2F transcription factor 2)
- E2f3 (E2F transcription factor 3)
- E2f4 (E2F transcription factor 4)
- E2f5 (E2F transcription factor 5)
- E2f6 (E2F transcription factor 6)
- E2f7 (E2F transcription factor 7)
- Ep300 (E1A binding protein p300)
- Hbp1 (high mobility group box transcription factor 1)
- Hdac1 (histone deacetylase 1)
- Hic1 (hypermethylated in cancer 1)
- Kat2a (K(lysine) acetyltransferase 2A)
- Kat2b (K(lysine) acetyltransferase 2B)
- Mcl1 (myeloid cell leukemia sequence 1)
- Mcm3 (minichromosome maintenance complex component 3)
- Mybl2 (Myb proto-oncogene like 2)
- Myc (Myc proto-oncogene, bHLH transcription factor)
- Orc1 (origin recognition complex, subunit 1)
- Plau (plasminogen activator, urokinase)
- Pola1 (polymerase (DNA directed), alpha 1)
- Prmt5 (protein arginine N-methyltransferase 5)
- Ranbp1 (RAN binding protein 1)
- Rb1 (RB transcriptional corepressor 1)
- Rbbp4 (retinoblastoma binding protein 4, chromatin remodeling factor)
- Rbbp8 (retinoblastoma binding protein 8, endonuclease)
- Rbl1 (RB transcriptional corepressor like 1)
- Rbl2 (RB transcriptional corepressor like 2)
- Rrm1 (ribonucleotide reductase M1)
- Rrm2 (ribonucleotide reductase M2)
- Rybp (RING1 and YY1 binding protein)
- Serpine1 (serine (or cysteine) peptidase inhibitor, clade E, member 1)
- Sirt1 (sirtuin 1)
- Smarca2 (SWI/SNF related BAF chromatin remodeling complex subunit ATPase 2)
- Sp1 (trans-acting transcription factor 1)
- Sult2a1 (sulfotransferase family 2A, dehydroepiandrosterone (DHEA)-preferring, member 1)
- Tfdp1 (transcription factor Dp 1)
- Tfdp2 (transcription factor Dp 2)
- Tfe3 (transcription factor E3)
- Tk1 (thymidine kinase 1)
- Topbp1 (topoisomerase (DNA) II binding protein 1)
- Trim28 (tripartite motif-containing 28)
- Trp73 (transformation related protein 73)
- Trrap (transformation/transcription domain-associated protein)
- Tyms (thymidylate synthase)
- Uxt (ubiquitously expressed prefoldin like chaperone)
- Wasf1 (WASP family, member 1)
- Xrcc1 (X-ray repair complementing 1)
- Yy1 (YY1 transcription factor)

Pathway: E2F transcription factor network
